Organism: Escherichia coli K-12
Source: Gene Ontology annotations
Aspect: molecular function
Evidence codes: RCA reviewed computational analysis

Genes annotated directly (1):
- yjfF (galactofuranose ABC transporter putative membrane subunit YjtF): enables, RCA PMID:9593292

Further genes annotated to more specific terms (118):
fepC, appC, potC, znuC, metI, gsiA, cysA, pntA, secG, cysU, ugpC, appB, yojI, secD, malK, yhdZ, cyoD, ssuC, yejF, cysW, kdpB, potH, tcyN, pntB, ssuA,
ydcU, nuoE, potA, ybhS, hyfD, nuoN, gspE, nuoK, atpH, xylG, fhuC, artP, cydC, ydcT, atpB, kdpC, hyfG, mdlA, hycG, nuoL, modF, cyoA, atpF, phnC, metN,
macB, oppF, thiQ, mdlB, atpD, modA, potI, nuoC, nuoJ, fecE, secA, zntA, btuB, hyfI, gltL, modC, glnQ, hyfB, malG, tauB, malF, kdpA, potB, rbbA, btuD,
nuoB, msbA, secF, ndh, araF, araG, nuoF, atpA, oppD, yhhJ, alsA, yehX, copA, atpG, CopA(Z), potG, cydD, rbsA, hycC, nuoM, nuoH, cyoB, nikE, kdpF, atpE,
ynjD, nikD, yddA, ytfR, hisP, afuC, ccmA, cyoC, nuoA, btuC, yadH, hycE, pstB, ssuB, ybhR, nuoG, mgtA, yejA

GO term: primary active transmembrane transporter activity
Enables the transfer of a solute from one side of a membrane to the other, up the solute's concentration gradient, by binding the solute and undergoing a series of conformational changes. Transport works equally well in either direction and is powered by a primary energy source. Primary energy sources known to be coupled to transport are chemical such as ATP hydrolysis, redox energy and photon energy.
Identifier: GO:0015399
Parent terms: is a active transmembrane transporter activity
Child terms with annotated genes: oxidoreduction-driven active transmembrane transporter activity (28); active monoatomic ion transmembrane transporter activity (42); ATPase-coupled transmembrane transporter activity (90)
